GO term: nucleophagy
Species: Arabidopsis thaliana
Database: Gene Ontology annotations
Description: A form of autophagy, by which damaged or non-essential parts of the nucleus, or even an entire nucleus is degraded.
Identifier: GO:0044804
Synonyms: autophagy of nucleus
Parent terms: is a macroautophagy
Child terms with annotated genes: piecemeal microautophagy of the nucleus (11)
Aspect: biological process
Evidence codes: IBA biological aspect of ancestor

Genes annotated directly: involved in, IBA (7):
- ATG18B (autophagy 18 B-like protein)
- ATG18C (autophagy-like protein)
- AtATG18a (Transducin/WD40 repeat-like superfamily protein)
- G18E (autophagy-related protein 18E)
- ATG10 (autophagocytosis-associated family protein)
- ATG18D (autophagy 18 D-like protein)
- ATG3 (autophagy 3 (APG3))

Further genes annotated to more specific terms (11):
ATG13, AT3G18770, AT4G30790, ATG2, APG12B, AT3G59950, ATG12A, APG5, APG7, APG9, AT2G44140
